Organism: Homo sapiens
Source: miEAA, miRTarBase mature

microRNAs (2):
hsa-miR-196b-5p, hsa-miR-335-5p

microRNA set: CD8A
